GO term: glycerophospholipid catabolic process
Species: Saccharomyces cerevisiae S288C
Database: Gene Ontology annotations
Description: The chemical reactions and pathways resulting in the breakdown of glycerophospholipids, any derivative of glycerophosphate that contains at least one O-acyl, O-alkyl, or O-alkenyl group attached to the glycerol residue.
Identifier: GO:0046475
Synonyms: glycerophospholipid breakdown; glycerophospholipid catabolism; glycerophospholipid degradation; phosphoglyceride catabolic process; phosphoglyceride catabolism
Parent terms: is a glycerophospholipid metabolic process; is a phospholipid catabolic process; is a glycerolipid catabolic process
Child terms with annotated genes: phosphatidylserine catabolic process (2); phosphatidylinositol catabolic process (1); phosphatidylglycerol catabolic process (1); phosphatidylcholine catabolic process (1)
Aspect: biological process
Evidence codes: IBA biological aspect of ancestor; IMP mutant phenotype

Genes annotated directly (2):
- PGC1 (phosphatidylglycerol phospholipase): involved in, IMP PMID:16172116; IBA
- GDE1 (glycerophosphocholine phosphodiesterase): involved in, IMP PMID:16141200; IBA

Genes annotated directly: involved in, IBA (4):
PLB3 PLB1 PLB2 SPO1

Further genes annotated to more specific terms (3):
NTE1, FMP30, ATG15
